Organism: Mus musculus
Source: Rat Genome Database disease ontology annotations
Evidence codes: IAGP association of genotype and phenotype; IMP mutant phenotype; ISO sequence orthology

Genes annotated directly (2):
- Crppa (CDP-L-ribitol pyrophosphorylase A): ISO from ClinVar PMID:25741868
- Itga7 (integrin alpha 7): IAGP from MouseDO; IMP PMID:9354797; ISO from CTD; 2 more

Disease: congenital muscular dystrophy due to integrin alpha-7 deficiency
A congenital muscular dystrophy characterized by autosomal recessive inheritance that has material basis in compound heterozygous mutation in the ITGA7 gene on chromosome 12q13.
Identifier: DOID:0110639
Synonyms: congenital muscular dystrophy due to ITGA7 deficiency; congenital muscular dystrophy, ITGA7-related; congenital muscular dystrophy with integrin alpha-7 deficiency; congenital muscular dystrophy with ITGA7 deficiency; congenital myopathy due to Integrin Alpha-7 deficiency
Parent terms: is a congenital muscular dystrophy; is a autosomal recessive disease
